microRNA set: ANGPT2
Species: Homo sapiens
Database: miEAA, NPInter mature

microRNAs (18):
- hsa-miR-200c-3p
- hsa-miR-2053
- hsa-miR-224-3p
- hsa-miR-27a-3p
- hsa-miR-27b-3p
- hsa-miR-4252
- hsa-miR-429
- hsa-miR-522-3p
- hsa-miR-548a-5p
- hsa-miR-548b-3p
- hsa-miR-548c-3p
- hsa-miR-548d-3p
- hsa-miR-548h-5p
- hsa-miR-548i
- hsa-miR-548j-5p
- hsa-miR-548w
- hsa-miR-577
- hsa-miR-664a-3p
